abnormal circulating mineral level
Mus musculus (genes given as human orthologs), Harmonizome dataset MPO Gene-Phenotype Associations

any anomaly in the concentration in the blood of any naturally occurring, homogeneous inorganic solid substance having a definite chemical composition and highly ordered atomic arrangement that is required for growth and survival (Mammalian Phenotype Ontology, MP_0006357)

Link: http://www.informatics.jax.org/searches/Phat.cgi?id=MP:0006357
Set type: phenotype
Association: gene-phenotype associations from phenotyping studies of knockout mice
Measurement: association by various assays depending on phenotype

Genes (234):
WWOX, WTAP, COL4A5, NEDD4L, SMYD2, LTF, BSND, C1orf198, TRAF6, PPP3CA, HSD11B2, RHCG, FHL1, BTK, TMPRSS6, DDOST, TTC7A, TM9SF4, SLC16A2, GPRC6A, POU3F3, NR3C2, CASR, ABCB4, SLC5A2,
BABAM2, CUL7, SFRP1, AP2A2, COX19, STEAP3, TRPV5, NACAD, DUSP4, PHOSPHO1, SCG5, CLN3, UMOD, RYR1, IFT20, BAZ1B, MCF2L, SPTB, PITPNM1, CLDN4, TFRC, TFR2, TRPM6, CCKBR, EHD1,
CYFIP2, PRLR, HSPA4L, SLCO1B3, ATP12A, ATP7A, GAST, CYP24A1, WHRN, PTGER2, KCNJ12, MTA1, B9D1, SYTL1, CYB561, SLC34A1, SCNN1B, PRDM4, SLC40A1, XPNPEP1, KDM7A, DBN1, XDH, PCMT1, ACSBG2,
CYP11A1, CYP27B1, CLEC2D, SLC2A9, TXNDC2, ERFE, SATB2, ACTR6, DDHD1, WNK1, GIT2, GALC, RXFP2, CD200, CSF1, CALCB, CP, SLC26A1, CRH, GNAS, NDFIP2, TGFB1, ACSL4, PER2, TOX3,
PITX3, ARRB2, HFE, MC2R, RRM2B, MRAP2, AVPR2, PIK3C2A, MYO7A, XK, ZNF175, MTA3, CYP11B2, GPC5, LYPD3, HBP1, PTH1R, ARID4A, REN, MGAT2, FAM53B, SLC12A1, PLVAP, KL, FXYD4,
PTH, SIRT2, RHAG, DNASE2B, FAM20C, MEN1, SLC25A4, PTHLH, GSE1, HMOX1, CBX6, AKR1B1, ATP6V0A4, BBS4, ACVR1B, GRHL3, FBXO7, CLTRN, SLC20A2, SLC30A7, SLC4A1, CYP11B1, IL6ST, FAM117B, MED11,
SLC13A1, VDR, LONRF3, ATP4A, MOCS2, SLC34A3, EXOC6, AP4E1, TRPC3, TFAP2B, GALNT3, JAK1, STK39, AR, ALDH16A1, GCM2, KEL, IL10, RHCE, MAP3K1, SLC4A4, TMEM68, USP24, SECISBP2, TF,
MYBPC3, DNAJC19, CASQ2, CAND2, SAG, SLC38A10, TXNIP, TRIM45, ZBTB20, BRPF1, GUCA2B, FARSA, MAPKAPK2, ACP2, WNK4, MYSM1, WDR37, MPZL3, RPL38, CACNA1S, KCNJ1, SCNN1G, FOXP2, TRMT10A, NHERF1,
PHTF2, MYO10, GAR1, ATP7B, HNF4A, GNA11, FPGS, ITGB3, RPE65, HJV, PHEX, PDE6B, SLC34A2, TRPM7, RNF7, SLC12A3, LRP2, LIX1L, KCNE2, KCNK1, JAK2, LOC102723475, SPTA1, NPTN, HAMP,
CLDN16, SCGB1A1, USH1C, SLC26A3, BTBD9, PEDS1, ENPP1, NGFR, FGF23
